Set: Embryonic stem hES H1 PDB:200035 8plex protein rep3-1
Species: Homo sapiens
Database: Enrichr library ProteomicsDB 2020
Set type: proteins with high abundance in a cell line or tissue by mass spectrometry
Resource: https://www.proteomicsdb.org/

Genes (627):
PSAT1, RPF2, ACSL4, SCRN1, UBE2K, ZNF462, RPL26, NDUFC1, SENP6, ARIH2, EIF2S2, LSR, PAIP1, FRMPD3, HYPK, FBLIM1, EPHB4, TOP2A, SNRPC, AASS, TAB1, PROM1, DBNDD1, SSRP1, PIKFYVE,
PSMC5, TRERF1, RGL2, CCDC6, RIF1, CXADR, NHEJ1, ESRP2, API5, PNN, GAP43, PRKCI, GPT2, CHD4, RPL35A, IGF2R, UBA52, ARFGEF1, NPTN, NEK1, OTUB1, VAMP3, ZNF787, PRR14L, GCSH,
PODXL, POLR2M, NXN, SMARCA4, CDK16, HMGN5, ARHGAP21, RECQL4, NASP, TACC3, PSMD3, MCMBP, STX6, GTF3C6, SLC39A8, CNN2, AFDN, CENPK, PTGIS, ZNF219, SAE1, SESTD1, SRP9, BEND3, TRMT1,
PHF12, LIPA, CTSC, TP53I11, TNFSF13B, CALB1, PSMD1, ISYNA1, CHTOP, NOP2, USO1, DLG5, AACS, TTK, SH3D19, IGF2BP3, RAB13, SARAF, ZFAND6, PAWR, TCEA1, PHLPP1, EIF4E, PFAS, JMJD1C,
DNMT3B, SLC7A8, COX17, EIF3K, CDCA8, SEPHS1, ATP12A, TCF12, TAF15, SLC7A6, CNOT12, MAT2A, THY1, COX7C, ATRN, BUB1B, MARS1, DNAJB5, SACK1G, MSH2, CHLSN, TBX3, PGM2L1, RBM25, CCDC8,
RAB3A, FDFT1, ATXN10, OCLN, GOLM1, ZNF706, SKA1, CAMKV, PTBP2, LRRC47, ETF1, PPP1CC, FADS3, SNAPC4, GTF2E1, MDN1, GSKIP, SORBS3, XPR1, LARP6, ASF1A, TJAP1, COX8A, SCML2, DAG1,
PARD6B, L1TD1, EIF4EBP2, CTBP2, ZNF326, KBTBD4, ARHGEF10, COPS3, ARHGAP39, NAE1, MANSC1, CGN, DSG2, CSRP2, GRSF1, TRA2B, PLEKHG3, HIF1AN, CLIC4, CDH3, DDX46, DIS3L2, ARHGAP19, STX10, SERPINB7,
ZNF593, SALL4, DLGAP5, DHCR24, SNX14, POLI, DDX42, SACK1F, CAD, TRIM56, PPP2R2A, PDP2, SUPT5H, HMGCS1, SIK2, FXR1, SOX2, TTC38, SMARCC1, PHF21A, RCHY1, YBX2, TTLL12, MTHFD1, MCM5,
RBM47, CDCA7L, POMK, AS3MT, CRMP1, NOL9, CNOT7, ITGB8, LSM14A, CEBPZ, COX7B, PLEKHA5, RCC2, PLXNA2, NPC2, MFGE8, WDR77, HIRA, NAV1, RBM4, TENM3, MINPP1, REST, PIK3CA, PAK1,
PPP4C, CENPQ, LARS1, CDCA5, ITM2C, EXTL2, TNRC6C, RBPMS2, SF3B5, SLC38A9, GMPS, STRAP, MSMO1, TJP2, ESPL1, L3MBTL3, SIX4, FNBP1L, NLN, ZNF618, TPMT, VRK1, EIF4A2, SYNGR1, CLDN6,
PLTP, RAB34, ZNF483, TNPO3, CARM1, EIF4G2, FASTKD2, KLF16, AARS1, BARD1, CDC20, SOWAHC, RBPMS, DDX18, EPC1, PUM1, KDM5B, SCD, MCM3, ABI2, MANBAL, TJP1, AGPAT2, TRIM71, POLR2D,
NPM3, ARG2, GINS4, C1orf122, GLRX3, SEMA4C, TEPSIN, RCN2, PRPS1, PSIP1, DBN1, UBE3D, LRRC14, ENAH, KDM1A, DHX36, NAA50, LSM6, NEDD4L, TPP2, KDM6A, SIRAL2, IARS1, PDK2, ADAT1,
RRP36, PPAT, CCNB1, IFT74, ZNF511, ARFGEF3, THUMPD2, YTHDF3, MACF1, NDEL1, UTF1, MRPL50, IGF2BP1, RPL37A, EMD, TFB1M, MED24, TXNDC12, SMS, PAIP2, MAP4K3, EXOSC7, ZNF687, XIRP2, XPO1,
MEX3D, PINX1, SFRP2, NME2P1, ZNF691, RHOT2, FMNL3, PPP6R3, TMEM115, KIDINS220, ZNF121, OIP5, LTA4H, TSPAN6, POLR3G, VAT1L, TIPIN, RBM12, ALS2, RFC2, NOP58, DNMT3A, DPYSL3, STARD13, DPPA4,
STRN4, MAP7, ABHD4, TIMM8B, UBE2A, GMNN, ERICH1, FEM1B, FAAP100, GFPT2, NUCKS1, FUBP3, HELLS, SHC1, ZCCHC3, SESN2, RCOR2, DTX2, DDX21, MCM6, PKMYT1, VMA12, UBAC2, GPRC5B, MAP2K6,
SKA3, TRIM24, THAP4, RIN2, POU5F1, GJA1, FADS2, SF3A1, USP37, MRPL32, POP4, IGFBP2, CDC7, TPCN1, TIMM13, NTPCR, AKAP12, SIRAL1, ILF3, YTHDF2, GFPT1, VLDLR, CENPX, RPAP1, DHX15,
CENPH, APOE, FCER1G, ACSS3, PJA1, CCDC77, RIOK2, KPNA6, SRP14, CSPP1, CLDN7, CBFA2T2, PARP1, NRDC, CASZ1, SF3B1, DYNC1H1, NT5DC2, PSMD6, VSNL1, GPC4, LIG3, CBX5, MAP4K4, BCL2L12,
USP40, GYPC, ALPL, ARHGAP8, RNF114, KIF11, IPO7, EHMT1, UBAP2L, DYNC2LI1, EIF3D, KLHL7, CSDE1, HMGB3, PRRC2C, EPRS1, AHDC1, EMSY, HIP1, MCFD2, MAGI1, LZTS2, SEC63, SH3GL1, FAM111A,
SERINC1, ZBTB10, CHEK2, NDUFS6, MLC1, TRIP6, FCF1, JARID2, BAG4, SKP1, CBS, PLK1, ABCF1, CYP2S1, MYH10, HAUS6, NUP62, TNPO1, KIF1A, MSI1, ARMCX1, POLDIP3, PHF20, EIF1AX, POLR1D,
WWC2, TCEAL4, MEX3C, TSPYL1, EIF3I, HK1, NOS1AP, SNRNP70, MIS18A, MRPS11, DNAJA2, TWNK, BCOR, LLGL1, PELP1, LUC7L, CLTCL1, TRIM28, SMN2, GNG4, EIF1AD, POP7, HSPA2, NEK3, CDK1,
NDUFB11, ARAP3, GNAI1, RIC8B, ALDH7A1, GYG2, GTF2IRD1, CCNB2, TTC21B, TNRC18, PSMC4, HMGA2, G3BP2, N4BP3, SREBF2, EP300, SLC16A1, TNFRSF10B, NEURL4, SETMAR, BUD31, RC3H1, DFFA, DYNLRB1, URM1,
GNAO1, SALL2, ATXN7L3B, TARBP2, UGP2, LIN28A, DAPK1, CECR2, ZNF217, SPG7, AIF1L, H1-1, EXOC4, ANKS1A, ARID3B, SLC39A14, LMTK2, ZNF574, SGTA, SS18, ZFAND5, ZMYM2, LIN28B, AAMP, HSD17B4,
ROR1, U2AF1, NOMO2, FBXO11, ARF5, RNF138, TLE1, PIK3C2A, UBQLN2, SRSF5, MSH6, SPNS1, SMARCA5, HSPA4, MID1, SUPT16H, TEX10, ADH5, BCAT1, SF3B2, CYP51A1, ZNF48, YAP1, AGTRAP, WDR74,
SACK1D, SMARCD1, EVI5, ZBTB2, WDR83, EIF3B, CSNK1E, EIF3M, FRAS1, CDS2, TMEM164, CDC123, CBX2, LYST, ID1, RAB5A, UBE2G1, FBXO28, TRMT112, ETV3, RAD21, IDH1, CEP350, CHTF8, CRABP1,
SMARCB1, BTF3L4, OBSL1, TMEM120B, SH3PXD2B, LATS1, CD276, FHL3, MORC2, EIF2AK4, UTP25, CGNL1, MPDZ, SIRT1, AP1M2, CCNL1, AURKB, ELOF1, MGAT5, PKP2, DCLK1, DYNC1I2, WEE1, GLDC, VAMP2,
CCNL2, RCOR1
